Dugong dugon: curated Gene Ontology annotations
Source: UniProt-GOA
Evidence codes: ISS sequence or structural similarity

apical plasma membrane (cellular component, GO:0016324)
- AQP2 (Aquaporin-2): located in, ISS

basolateral plasma membrane (cellular component, GO:0016323)
- AQP2: located in, ISS

cell surface (cellular component, GO:0009986)
- ADRA2B (Alpha-2B adrenergic receptor): located in, ISS

cytoplasmic vesicle membrane (cellular component, GO:0030659)
- AQP2: located in, ISS

mitochondrial inner membrane (cellular component, GO:0005743)
- MT-ND2 (NADH-ubiquinone oxidoreductase chain 2): located in, ISS
- MT-ND4L (NADH-ubiquinone oxidoreductase chain 4L): located in, ISS
- MT-ND3 (NADH-ubiquinone oxidoreductase chain 3): located in, ISS
- MT-ND1 (NADH-ubiquinone oxidoreductase chain 1): located in, ISS
- MT-ND6 (NADH-ubiquinone oxidoreductase chain 6): located in, ISS
- MT-CO2 (Cytochrome c oxidase subunit 2): located in, ISS
- MT-CO3 (Cytochrome c oxidase subunit 3): located in, ISS
- MT-CO1 (Cytochrome c oxidase subunit 1): located in, ISS
- MT-CYB (Cytochrome b): located in, ISS

plasma membrane (cellular component, GO:0005886)
- AQP2: located in, ISS
- ADRA2B: located in, ISS

proton-transporting ATP synthase complex (cellular component, GO:0045259)
- MT-ATP8 (ATP synthase F(0) complex subunit 8): part of, ISS
- MT-ATP6 (ATP synthase F(0) complex subunit a): part of, ISS

respiratory chain complex I (cellular component, GO:0045271)
- MT-ND4L: part of, ISS

respiratory chain complex IV (cellular component, GO:0045277)
- MT-CO2: part of, ISS
- MT-CO3: part of, ISS
- MT-CO1: part of, ISS

NADH dehydrogenase (ubiquinone) activity (molecular function, GO:0008137)
- MT-ND2: enables, ISS
- MT-ND4L: enables, ISS
- MT-ND3: enables, ISS
- MT-ND1: enables, ISS
- MT-ND6: enables, ISS

cytochrome-c oxidase activity (molecular function, GO:0004129)
- MT-CO2: enables, ISS; contributes to, ISS
- MT-CO3: enables, ISS
- MT-CO1: enables, ISS; contributes to, ISS

proton channel activity (molecular function, GO:0015252)
- MT-ATP6: enables, ISS

water channel activity (molecular function, GO:0015250)
- AQP2: enables, ISS

mitochondrial electron transport, NADH to ubiquinone (biological process, GO:0006120)
- MT-ND2: involved in, ISS
- MT-ND3: involved in, ISS
- MT-ND1: involved in, ISS
- MT-ND6: involved in, ISS

mitochondrial respiratory chain complex I assembly (biological process, GO:0032981)
- MT-ND2: involved in, ISS
- MT-ND1: involved in, ISS
- MT-ND6: involved in, ISS

protein homotetramerization (biological process, GO:0051289)
- AQP2: involved in, ISS

proton motive force-driven ATP synthesis (biological process, GO:0015986)
- MT-ATP6: involved in, ISS

proton transmembrane transport (biological process, GO:1902600)
- MT-ATP6: involved in, ISS

respiratory chain complex IV assembly (biological process, GO:0008535)
- MT-CO3: involved in, ISS

water transport (biological process, GO:0006833)
- AQP2: involved in, ISS
